# stem cell proliferation

Organism: Xenopus laevis
Source: Gene Ontology annotations
Aspect: biological process
Evidence codes: ISS sequence or structural similarity

The multiplication or reproduction of stem cells, resulting in the expansion of a stem cell population. A stem cell is a cell that retains the ability to divide and proliferate throughout life to provide progenitor cells that can differentiate into specialized cells.

Genes annotated directly (1):
- znrf3.S (zinc and ring finger 3 S homeolog): acts upstream of or within, ISS

Further genes annotated to more specific terms (1):
cd44.L

Identifier: GO:0072089
Parent terms: is a cell population proliferation
Child terms with annotated genes: mesenchymal stem cell proliferation (1)
